# proton-transporting V-type ATPase, V0 domain

Organism: Schizosaccharomyces pombe
Source: Gene Ontology annotations
Aspect: cellular component
Evidence codes: IEA electronic annotation

A protein complex that forms part of a proton-transporting V-type ATPase and mediates proton transport across a membrane. The V0 complex consists of at least four different subunits (a,c,d and e); six or more c subunits form a proton-binding rotor ring.

Genes annotated directly: part of, IEA (6):
- vma11 (V-type ATPase V0 proteolipid subunit vma11)
- vma3 (V-type ATPase V0 subunit c (proteolipid subunit))
- vma6 (V-type ATPase V0 subunit d)
- vph1 (V-type ATPase V0 subunit a)
- vma16 (V-type ATPase V0 subunit c'')
- vma9 (V-type ATPase V0 subunit e)

Further genes annotated to more specific terms (1):
- SPOM_SPAC2F3.18C (ribonuclease kappa-like protein)

Identifier: GO:0033179
Parent terms: is a proton-transporting two-sector ATPase complex, proton-transporting domain; part of proton-transporting V-type ATPase complex
Child terms with annotated genes: vacuolar proton-transporting V-type ATPase, V0 domain (7)
